GO term: biosynthetic process
Species: Candida albicans SC5314
Database: Gene Ontology annotations
Description: A cellular process consisting of the biochemical pathways by which a living organism synthesizes chemical substances. This typically represents the energy-requiring part of metabolism in which simpler substances are transformed into more complex ones.
Identifier: GO:0009058
Synonyms: anabolism; biosynthesis; synthesis
Parent terms: is a metabolic process
Child terms with annotated genes: urea cycle (2); polyphosphate biosynthetic process (2); lipid biosynthetic process (164); amino acid biosynthetic process (76); macromolecule biosynthetic process (1170); nucleoside triphosphate biosynthetic process (24); deoxyribonucleoside diphosphate biosynthetic process (3); deoxyribonucleotide biosynthetic process (3); amine biosynthetic process (12); carbohydrate biosynthetic process (59); tetrapyrrole biosynthetic process (12); nucleobase-containing compound biosynthetic process (581); modified amino acid biosynthetic process (26); indole-containing compound biosynthetic process (6); hormone biosynthetic process (1); pteridine-containing compound biosynthetic process (13); flavin-containing compound biosynthetic process (8); peptide biosynthetic process (2); metabolic compound salvage (21); sulfur compound biosynthetic process (43); small molecule biosynthetic process (212); nucleobase biosynthetic process (18); aldehyde biosynthetic process (7); phytochelatin biosynthetic process (1); phytochrome chromophore biosynthetic process (1); purine-containing compound biosynthetic process (72); pyridine-containing compound biosynthetic process (21); pyrimidine-containing compound biosynthetic process (27); organophosphate biosynthetic process (190); carbohydrate derivative biosynthetic process (190); lactone biosynthetic process (1)
Aspect: biological process
Further genes annotated only to more specific terms: 1569
Evidence codes: IEA electronic annotation

Genes annotated directly: acts upstream of or within, IEA (17):
CAALFM_C603320WA PAN6 GCD1 MUQ1 AAT21 ALT1 AAT22 CAALFM_CR08640CA BNA32 NDU1 PSA2 CAALFM_CR00130CA CAALFM_C210060CA ABZ1 TRP2 CAALFM_C111610CA CAALFM_C600210WA
